Pathway: Ketobemidone Action Pathway
Species: Homo sapiens
Database: SMPDB, Enrichment Map gene sets
Identifier: SMP0000690

Genes (30):
POMC, CACNA2D2, ATP1B3, ATP1B1, ATP1A4, ATP1B4, SLC6A4, ATP1A2, OPRM1, CACNA1A, PCSK2, CHRNB2, ADRA1A, GRIN1, ATP1A1, SLC6A3, HTR1A, GRIN3A, SCN10A, DRD1, ATP1B2, ATP1A3, KCND2, CHRNA4, KCNIP2,
SLC6A2, CACNB1, FXYD2, SCN1B, GRIN2A
